# amino acid transmembrane transporter activity (GO:0015171)

Organism: Caenorhabditis elegans
Source: WormEnrichr library GO Molecular Function AutoRIF Predicted zscore
Set type: genes predicted for the term from their co-expression with genes already linked to it

Genes (200):
cka-2, unc-13, mpz-1, kcnl-1, H01G02.3, T27A10.2, lgc-50, nca-2, snf-11, R13H4.5, acy-1, fbxl-4, flp-19, nrx-1, shw-1, pghm-1, qui-1, ZC581.9, F20D6.8, F35B12.10, tmc-1, amt-3, Y9C2UA.1, nlp-21, dyc-1,
sem-4, F07H5.4, trp-1, egl-21, lgc-56, tag-180, aat-5, gar-2, tom-1, cpna-5, clip-1, jph-1, gpcp-1, rpy-1, F21D12.3, flp-1, nlp-99, mfsd-6, plc-1, F49E2.2, unc-7, ckr-2, lgc-58, kin-2, sol-1,
sbt-1, tyra-3, unc-36, unc-41, inx-1, unc-25, dgk-5, twk-17, tax-6, egl-8, tpan-1, abts-3, ilcr-1, cah-2, nssp-70, npr-28, lgc-39, pde-4, K05F1.6, unc-49, lev-1, marc-5, K02F2.5, lron-5, glr-5,
cha-1, hif-1, rgs-6, F28E10.1, gar-1, T28D6.5, inpp-1, glb-24, saeg-1, shl-1, nrsn-1, nhr-1, aexr-3, rhgf-1, kin-29, W05H12.1, lite-1, ida-1, nep-21, ptl-1, unc-46, jnk-1, T13H5.1, gcy-28, gbb-2,
exp-2, unc-14, tpa-1, flp-9, H10E21.5, cutl-15, unc-77, madd-4, arcp-1, cab-1, seb-3, rskn-2, gbb-1, dop-5, F32B5.7, kin-1, pitp-1, klp-4, avr-14, pdf-1, frpr-9, mec-18, nep-11, DH11.5, unc-10,
shk-1, nep-26, dmsr-1, cdka-1, mct-4, C26D10.6, sphr-1, unc-103, rab-3, F54G2.1, Y34B4A.4, dpf-1, snt-4, kvs-5, unc-1, ncs-2, T12A7.2, mec-2, dmsr-8, unc-58, mec-1, unc-9, srsy-2, C34B4.3, slo-2,
srlf-32, dop-3, cal-4, K09E4.4, ceh-18, kcc-2, F07H5.3, egl-19, ncx-4, npr-16, clh-2, nlp-13, camt-1, unc-79, lev-10, npr-2, glc-3, rbf-1, ccb-1, pdfr-1, ZK265.7, lec-3, dlk-1, lge-1, unc-18,
unc-80, unc-43, trk-1, sipa-1, tig-2, znf-474, F10E7.9, mec-9, snt-1, dop-2, mca-2, nlp-14, frm-3, scd-2, unc-104, unc-2, pde-1, nkb-3, lin-18, zyx-1, apt-9, lim-9, gpr-158, twk-43, R13H7.2
